Organism: Mus musculus
Source: Mouse Genome Informatics, Mammalian Phenotype annotations of single-gene genotypes

Genes whose perturbation gives this phenotype (2):
- Tnf (tumor necrosis factor): Tnf<tm2Gkl>/Tnf<+> PMID:29618659
- Inava (innate immunity activator): Inava<tm1.1Itl>/Inava<tm1.1Itl> PMID:29420262

Further genes annotated to more specific terms (12):
Adam9, Adm2, Arhgef7, Coro7, Dact2, Dlc1, Eppk1, Pdgfra, S1pr2, Usp6nl, Zfp451, Zyx

Phenotype: increased cell migration
increased or faster movement of cells from one site to another, often occurring during developmental or chemotactic processes
Identifier: MP:0011804
Parent terms: is a abnormal cell migration
Child terms with annotated genes: increased lung endothelial cell migration (1); increased fibroblast cell migration (8); increased cell chemotaxis (3); increased keratinocyte migration (3)
